Transcription factor: JUND (JunD proto-oncogene, AP-1 transcription factor subunit)
Species: Homo sapiens
Database: ChEA3 tissue library, cervix
Content: genes co-expressed with the factor in samples of this tissue

Co-expressed genes (300):
SIPA1, FBRS, SBNO2, KDM6B, CSNK1G2, PNPLA2, CDC42EP4, LRCH4, MIDN, IER5L, DMPK, REXO1, ATG4D, BCAR1, RFX1, RNH1, STRN4, PHF1, IRF2BP1, ARHGAP4, CORO1B, SSBP4, CIC, TMC6, GAK,
DAPK3, TBC1D10A, TMEM259, RNPEPL1, FBXW5, MAP2K7, MAP1S, SBF1, ZBTB7B, CORO7, TNRC18, STK40, KLF4, DUSP8, HCG4P5, CASKIN2, CEBPD, GAS2L1, PWWP2B, RAI1, FAM53B, DOT1L, ERF, PPP1R12C, PIM3,
MKNK2, CAPN15, RELB, EEIG1, GZMM, TNK2, PHRF1, SHANK3, CLIC3, DCAF15, ZNF598, LMNA, FLYWCH1, HDAC10, ZC3H3, EGFL7, DGKZ, PDLIM7, ADAT3, ARRDC1, CTDSP1, BICRA, JUNB, DEAF1, PIP5K1C,
SOCS3, TRABD, SLC75A1, MAP3K11, TYMP, AP5Z1, KDM4B, TRIM47, SPSB3, ELL, CBX4, CEBPB, MIB2, FOSL2, FBRSL1, DGKQ, BRAT1, ANKRD9, LMF2, DMWD, TOLLIP, ARHGAP45, SLC39A13, ZNF219, ZNF628,
NSMF, CIMAP1B, TRADD, MGRN1, ABHD8, MAP3K6, SCAF1, EPS8L2, ABHD17A, SLC25A25, PGAP6, EVPL, GNA11, MICALL2, HSF1, FGFR3, BBC3, JUN, ABTB2, NRARP, SAP25, RHBDL1, DVL1, PITX1, STARD3,
LRP3, SPATA2L, TRIP6, RAVER1, XXBAC-BPG246D15.9, RHOT2, HCFC1, HES4, R3HDM4, C8orf82, BAHCC1, PTOV1, MAP3K10, SLC25A22, UBXN6, SNRNP70, ZNF282, FBXL19, ATP6V0D1, TMEM132A, BGLAP, ARHGAP27, AMH, GUK1, ZYX,
ZFYVE28, SIGIRR, RHBDF1, CYBA, UBALD1, RAB11B, ZBTB7A, CHMP1A, PER1, XAB2, KEAP1, PFKL, SELENOO, LIME1, NR2F6, ZMIZ2, INPP5E, MED16, NOTCH1, CACTIN, ATXN7L3, RNF126, ADAMTSL5, LFNG, MRTFA,
ZFPM1, HELZ2, PTBP1, KMT2B, NAPRT, MEX3D, PPEF2, PKD1P5, HDAC7, CSK, HIC2, KLF16, EGLN2, MOB2, ZDHHC8, MAP2K2, MAPK7, ALDH16A1, CDKN1A, TCF3P1, PLEKHF1, PIDD1, GALNS, C1orf159, PPP1R37,
DUSP7, PITPNM1, GPS1, MED25, ARHGEF10L, HPCAL1, TYK2, CASZ1, PRRC2A, AXIN1, RARG, TP53I13, COMTD1, CTU2, NDUFA11, RP5-1187M17.10, ZNF787, SACK1H, MYL5, ZSWIM4, ARHGDIA, MVD, SEMA4C, SIRT6, PTP4A3,
SLC49A3, SECTM1, PLEKHH3, SHISA8, MXD4, CDC42EP1, LMTK3, RASSF7, CITED4, GMEB2, CDT1, NRSN1, CBARP, CCDC154, SYNGR2, MTSS2, BAX, RAB11FIP3, H4C11, TNK1, PRR12, SCRIB, GRIN3B, BAG6, PTPN23,
LIMS2, IP6K1, PLPPR2, AJM1, SH3GL1, TOR4A, IGLV3-19, FAAH, SLC4A2, HSPG2, TBL3, ARHGAP23, LTBP4, TSPO, RP1-169K13.3, UNK, E4F1, RARA, SH2B2, ESPN, FZD9, SEPTIN9, ESAM, ANAPC2, RPUSD1,
UBALD2, CD151, PNKP, NUBP2, NR1H2, TPRN, IGLV3-21, PLEKHM2, ZAP70, PLXNB2, SOX18, MBD3, BTBD2, PXDC1, MED15, TNFRSF4, AP5B1, RFNG, IGHA2, SMAD7, SCYL1, METRN, DTX2, TMEM79, AKT1S1
